mouth disease
Caenorhabditis elegans, Alliance of Genome Resources disease annotations

A gastrointestinal system disease that is located in the mouth.

Identifier: DOID:403
Synonyms: mouth diseases
Parent terms: is a sensory system disease; is a gastrointestinal system disease; is a Stomatognathic Diseases
Child terms with annotated genes: oral cavity carcinoma in situ (1); mucositis (2); salivary gland disease (28); tooth disease (76); tongue disease (29); Behcet's disease (36); facial nerve disease (15); periodontal disease (33); oral submucous fibrosis (17); Mouth Abnormalities (64); Mouth Neoplasms (144); lip disease (67); stomatitis (9); oral mucosa leukoplakia (24)
Further genes annotated only to more specific terms: 347
Evidence codes: IEA electronic annotation

Associated genes (20):
- fubl-3 (K Homology domain-containing protein): marker via orthology, IEA based on FUBP1 (Hsa)
- dbl-1 (Protein dbl-1): marker via orthology, IEA based on BMP4 (Hsa)
- fubl-1 (K Homology domain-containing protein): marker via orthology, IEA based on FUBP1 (Hsa)
- klp-19 (Kinesin-like protein klp-19): implicated via orthology, IEA based on KIF4A (Hsa)
- let-23 (Receptor tyrosine-protein kinase let-23;receptor protein-tyrosine kinase): marker via orthology, IEA based on Erbb2 (Rno), Erbb3 (Rno)
- C55A6.6 (DeHydrogenases, Short chain): marker via orthology, IEA based on CBR3 (Hsa)
- xpd-1 (General transcription and DNA repair factor IIH helicase subunit XPD): implicated via orthology, IEA based on ERCC2 (Hsa)
- sod-3 (Superoxide dismutase): implicated via orthology, IEA based on SOD2 (Hsa)
- egl-15 (Myoblast growth factor receptor egl-15;receptor protein-tyrosine kinase): marker via orthology, IEA based on Fgfr1 (Rno)
- fubl-2 (K Homology domain-containing protein): marker via orthology, IEA based on FUBP1 (Hsa)
- let-60 (Ras protein let-60): marker via orthology, IEA based on Hras (Rno); IEA based on Nras (Rno)
- sta-1 (Signal transducer and activator of transcription 1): implicated via orthology, IEA based on STAT4 (Hsa)
- zmp-5 (Peptidase metallopeptidase domain-containing protein): marker via orthology, IEA based on MMP2 (Hsa)
- gst-10 (Glutathione S-transferase P 10;glutathione transferase): implicated via orthology, IEA based on GSTM1 (Hsa)
- gst-23 (Glutathione S-transferase): implicated via orthology, IEA based on GSTM1 (Hsa)
- fubl-4 (K Homology domain-containing protein): marker via orthology, IEA based on FUBP1 (Hsa)
- sod-2 (Superoxide dismutase): implicated via orthology, IEA based on SOD2 (Hsa)
- F20G2.1 (DeHydrogenases, Short chain): marker via orthology, IEA based on CBR3 (Hsa)
- hsp-60 (Chaperonin homolog Hsp-60, mitochondrial;Heat shock protein 60): marker via orthology, IEA based on HSPD1 (Hsa)
- cki-2 (Cyclin-dependent kinase inhibitor domain-containing protein): marker via orthology, IEA based on CDKN1A (Hsa)
